nucleosome
Homo sapiens, Harmonizome dataset COMPARTMENTS Curated Protein Localization Evidence Scores

A complex comprised of DNA wound around a multisubunit core and associated proteins, which forms the primary packing unit of DNA into higher order structures. (Gene Ontology, GO_0000786)

Set type: cellular component
Association: protein-cellular component associations by integrating evidence from manual literature curation
Measurement: association by literature curation

Genes (102):
- H2BC17 (H2B clustered histone 17)
- H2BC11 (H2B clustered histone 11)
- H2BC9 (H2B clustered histone 9)
- H2AB2 (H2A.B variant histone 2)
- MACROH2A1 (macroH2A.1 histone)
- H2BC8 (H2B clustered histone 8)
- H4C15 (H4 clustered histone 15)
- H4C14 (H4 clustered histone 14)
- TNP1 (transition protein 1)
- H2BC21 (H2B clustered histone 21)
- H1-9P (H1.9 linker histone, pseudogene)
- H2BC15 (H2B clustered histone 15)
- H2BC14 (H2B clustered histone 14)
- H2BC13 (H2B clustered histone 13)
- H2BC4 (H2B clustered histone 4)
- H2BC3 (H2B clustered histone 3)
- H2BC7 (H2B clustered histone 7)
- H2BC6 (H2B clustered histone 6)
- H2BC10 (H2B clustered histone 10)
- H4C13 (H4 clustered histone 13)
- H4C8 (H4 clustered histone 8)
- H4C9 (H4 clustered histone 9)
- H4C1 (H4 clustered histone 1)
- KAT6B (lysine acetyltransferase 6B)
- H4C5 (H4 clustered histone 5)
- H2AB3 (H2A.B variant histone 3)
- H4C16 (H4 histone 16)
- H2AB1 (H2A.B variant histone 1)
- H4C3 (H4 clustered histone 3)
- H4C4 (H4 clustered histone 4)
- H4C12 (H4 clustered histone 12)
- MPHOSPH8 (M-phase phosphoprotein 8)
- H4C11 (H4 clustered histone 11)
- H4C2 (H4 clustered histone 2)
- H4C6 (H4 clustered histone 6)
- H3-3B (H3.3 histone B)
- H2BC1 (H2B clustered histone 1)
- H2AC25 (H2A clustered histone 25)
- H3-3A (H3.3 histone A)
- H2BC12 (H2B clustered histone 12)
- H3C8 (H3 clustered histone 8)
- H2AC8 (H2A clustered histone 8)
- H2BW1 (H2B.W histone 1)
- H2AC1 (H2A clustered histone 1)
- H2AC21 (H2A clustered histone 21)
- H2AC20 (H2A clustered histone 20)
- H3C13 (H3 clustered histone 13)
- H3C14 (H3 clustered histone 14)
- H2BW2 (H2B.W histone 2)
- H2AC4 (H2A clustered histone 4)
- H2AC6 (H2A clustered histone 6)
- CENPA (centromere protein A)
- H2AC11 (H2A clustered histone 11)
- H2AC7 (H2A clustered histone 7)
- H2AC19 (H2A clustered histone 19)
- H2AC14 (H2A clustered histone 14)
- H2AC15 (H2A clustered histone 15)
- H2AC12 (H2A clustered histone 12)
- H2AC13 (H2A clustered histone 13)
- H2AC16 (H2A clustered histone 16)
- H2AC17 (H2A clustered histone 17)
- H3C15 (H3 clustered histone 15)
- H2AC18 (H2A clustered histone 18)
- H2BC5 (H2B clustered histone 5)
- H3C2 (H3 clustered histone 2)
- H2AJ (H2A.J histone)
- H2AZ1 (H2A.Z variant histone 1)
- H2AX (H2A.X variant histone)
- H2AZ2 (H2A.Z variant histone 2)
- H3-5 (H3.5 histone)
- PRM2 (protamine 2)
- PRM3 (protamine 3)
- PRM1 (protamine 1)
- TNP2 (transition protein 2)
- H4C7 (H4 clustered histone 7)
- H3C3 (H3 clustered histone 3)
- H3C1 (H3 clustered histone 1)
- H2BC26 (H2B clustered histone 26)
- H2BC18 (H2B clustered histone 18)
- H3-4 (H3.4 histone, cluster member)
- H3C11 (H3 clustered histone 11)
- H3C10 (H3 clustered histone 10)
- MACROH2A2 (macroH2A.2 histone)
- H3C12 (H3 clustered histone 12)
- H3C6 (H3 clustered histone 6)
- H3C7 (H3 clustered histone 7)
- H3C4 (H3 clustered histone 4)
- H1-4 (H1.4 linker histone, cluster member)
- H1-3 (H1.3 linker histone, cluster member)
- SHPRH (SNF2 histone linker PHD RING helicase)
- H1-6 (H1.6 linker histone, cluster member)
- KAT6A (lysine acetyltransferase 6A)
- ASXL2 (ASXL transcriptional regulator 2)
- H1-1 (H1.1 linker histone, cluster member)
- IRF4 (interferon regulatory factor 4)
- H1-5 (H1.5 linker histone, cluster member)
- H1-2 (H1.2 linker histone, cluster member)
- H1-8 (H1.8 linker histone)
- TCF3 (transcription factor 3)
- H1-0 (H1.0 linker histone)
- H1-10 (H1.10 linker histone)
- HP1BP3 (heterochromatin protein 1 binding protein 3)
